# 16293578-SuppTable2

Organism: Homo sapiens
Source: Harmonizome dataset GeneSigDB Published Gene Signatures
Set type: PubMedID
Association: gene-PubMedID associations by PubMedID of publication reporting gene signature
Measurement: association by data aggregation

Genes (1223):
ABCC9 ABHD14A ABHD17B ABTB1 ABTB2 ACE2 ACKR3 ACP2 ACP3 ACP5 ACSBG2 ACTA1 ACTA2 ACTN3 ACTR1B ACVR2B ADAM23 ADAMTS1 ADAMTS19 ADAMTS9 ADGRA2 ADGRL3 ADM ADNP ADORA1
ADRA2B AEBP1 AFP AGER AGO2 AGPAT5 AGPS AHI1 AHNAK AK1 AK4 AK9 AKIRIN1 AKR1C3 ALDH1B1 ALOX5AP ALPL ALX1 AMIGO2 AMOT ANGPTL2 ANKHD1 ANKRD54 ANOS1 ANPEP
ANTXR2 ANXA1 ANXA3 ANXA6 AOX1 AP1M2 AP3B2 AP5S1 APBB1 APC2 APCDD1 APLP1 APOA1 APOA2 ARFIP2 ARHGAP10 ARHGAP4 ARHGAP45 ARHGAP8 ARHGDIB ARHGEF17 ARHGEF19 ARHGEF3 ARL2BP ARL4D
ARL6IP5 ARNT2 ASAP2 ASIC1 ASNS ASS1 ASXL1 ATOH8 ATP10D ATP1B1 ATP6AP1 ATP6V0E1 ATP6V1B1 ATP7B AUNIP AXL AZI2 AZIN1 B2M B3GALNT1 B3GAT1 B4GALT1 BAALC BABAM2 BACE1
BAG3 BAMBI BBS5 BCAP29 BCL6B BCORL1 BDH1 BGN BHLHE40 BIN1 BIVM BMP1 BMP4 BMPR1A BOC BOP1 BORCS7 BPNT2 BRAF BRWD1 BRWD3 BSPRY BTG2 BTG3 C14orf132
C1S CA12 CA2 CA4 CABLES1 CABYR CACNG2 CAD CADM1 CADPS2 CALB2 CALHM2 CALY CAMK2N1 CAMKV CAPN2 CAST CCDC102A CCDC110 CCDC112 CCDC3 CCDC74A CCDC86 CCDC92 CCL2
CCL26 CCM2L CCND3 CCNYL1 CD151 CD164 CD1D CD248 CD2AP CD47 CD74 CD9 CD99 CD99L2 CDA CDC42EP4 CDC42EP5 CDCA7L CDCP1 CDH6 CDKN1A CDKN1C CDKN2B CDS1 CDT1
CEBPA CEBPD CER1 CERCAM CERS1 CES2 CFL2 CGB8 CHAC1 CHEK2 CHGA CHMP3 CHN1 CHST13 CHST4 CHST7 CITED2 CITED4 CKAP4 CKMT1B CLBA1 CLCN2 CLDN10 CLDN14 CLDN5
CLDN7 CLEC11A CLIC6 CLIP3 CLN5 CNKSR3 CNMD CNN1 CNTFR CNTN1 CNTNAP1 COA7 COBL COBLL1 COCH COL11A1 COL13A1 COL16A1 COL18A1 COL1A1 COL1A2 COL2A1 COL3A1 COL4A1 COL4A2
COL4A5 COL4A6 COL5A1 COL5A2 COL6A1 COL6A2 COL6A3 COL7A1 COL8A1 COL9A2 COLEC12 COMMD3 CORO2A CPE CPNE2 CPNE9 CPS1 CPXM1 CPZ CRABP2 CRIP2 CRLF1 CRTC3 CRYAB CRYBG1
CRYGD CRYM CSE1L CSRNP1 CSRP1 CST1 CST3 CTDSP1 CTH CTHRC1 CTNND2 CTSB CTSC CTSL CTSZ CXCL12 CXCL14 CXXC4 CYB5D1 CYB5R1 CYGB CYP1B1 CYP26A1 CYP27A1 CYP2S1
CYP4F3 DAAM2 DAB2 DACT1 DAZAP2 DBNDD1 DCAF4 DCHS1 DCLK1 DCTN3 DDI2 DDIAS DDIT3 DDIT4L DDR2 DDX21 DEFB118 DENND5B DENND6A DHODH DHX58 DIAPH2 DIDO1 DIXDC1 DKK1
DLK1 DLL1 DMD DMKN DMPK DNAJC1 DNASE1L1 DNMT3B DOK4 DPEP3 DPP4 DPPA4 DRD4 DSC2 DSCC1 DSP DUSP1 DUSP9 DUT DYNC2LI1 DYNLT3 DYRK4 EFEMP2 EFHD1 EFNA1
EFNB2 EFNB3 EGFLAM EGLN3 EHD1 EHD2 EHD4 ELAVL1 ELF3 ELL2 ELMO3 ELOVL1 EMILIN1 EMP2 EMP3 ENC1 ENHO ENPP2 EOMES EPB41L4B EPHX2 EPM2AIP1 EPOR ERBB2 ESRP1
ESRP2 ETHE1 ETV4 EVA1B EVC EXOSC5 EXT1 EYA2 FAAH FABP7 FAH FAM107B FAM110B FAM110D FAM184A FAM20C FAM221A FAM89A FAM89B FANCL FAR2 FAXDC2 FBLN1 FBLN5 FBN1
FBN2 FBXL2 FBXO8 FCHO1 FEZF2 FGF13 FGFR3 FGFR4 FHL1 FJX1 FLRT2 FLRT3 FLVCR1 FMO1 FMO4 FN1 FNDC3A FNDC5 FOXA2 FOXA3 FOXN3 FOXO1 FOXP1 FRAT2 FREM1
FRMD6 FRZB FST FSTL3 FUT1 FXYD6 FYTTD1 FZD2 FZD5 GABARAP GABARAPL1 GABRA5 GABRB3 GAD1 GADD45A GADD45B GAL GALM GALNT17 GAMT GART GAS1 GATA5 GATA6 GATM
GBF1 GBGT1 GDF3 GDPD5 GINS4 GJA4 GJC3 GLDC GLI3 GLIPR1 GLS GLT1D1 GNAZ GNG11 GNG4 GNPDA2 GNPTAB GP1BB GPC1 GPC3 GPC4 GPM6A GPR160 GPR162 GPRC5B
GPRC5C GPRIN2 GPSM3 GRB14 GRB7 GRK5 GSDME GSN GSTA4 GSTO2 GYPC H2BC12 H2BC5 HACL1 HAND1 HAS3 HASPIN HBEGF HBG2 HCP5 HDAC6 HELLS HERC5 HES1 HES4
HEY1 HHEX HLX HMGCS2 HMGN5 HMMR HNRNPAB HOMER1 HOXA5 HOXB6 HOXB8 HS3ST1 HS6ST2 HSD11B1L HSD11B2 HSPA13 HSPA2 HSPB6 HTATIP2 HTR1D HTR3A HTRA1 HTRA3 HYI ICA1
ICAM5 ID2 ID4 IDH2 IDS IFI27L2 IFI30 IFI6 IFIT1 IFITM1 IFNLR1 IFT20 IGDCC3 IGFBP3 IGFBP6 IGFBP7 IL10RB IL11 IL11RA IL17D IL17RB IL17RD ILDR1 INKA1 INPP1
INTS13 IQCK IRAK2 IRF6 IRF9 ISYNA1 ITGA11 ITPK1 ITPR1 ITPR3 JADE1 JAKMIP1 JARID2 JDP2 JMY JPH4 KAT7 KCNIP1 KCNK12 KCNMA1 KCNQ2 KCNS3 KCTD14 KDELR2 KDELR3
KDF1 KIAA1217 KIF23 KIFAP3 KIFC3 KLHL22 KLRG2 KRT18 KRT19 KRT7 KRT8 KRTCAP3 L1TD1 L2HGDH LAMB1 LAMC3 LAMP5 LARGE2 LARP1B LARP4 LAYN LBH LCK LCN15 LCP1
LEFTY2 LGALS3BP LHFPL6 LHX6 LIMS2 LIN28A LIN37 LINGO1 LIX1L LMCD1 LMNB1 LONRF1 LOXL1 LOXL2 LOXL4 LPAR4 LPIN1 LRCH2 LRFN5 LRIG1 LRP10 LRP8 LRRC1 LRRC23 LRRC34
LRRN2 LRRN3 LUM LXN LYAR LYL1 LZTFL1 MAD2L2 MAF MAFB MAGED1 MAL2 MALL MALT1 MAMDC2 MAN2A1 MANEAL MAP1LC3A MAP3K7CL MAP4K1 MAP7 MAP7D1 MAPK13 MAPK3 MAPRE3
MASP1 MAT2B MATN2 MBNL2 MCM5 MCM6 MDFI MDK ME2 MED8 MERTK METRN MFAP4 MFAP5 MFSD1 MGP MGST1 MICB MIDEAS MIMS2 MLLT3 MME MMP2 MMP23B MMP9
MOB3C MORC4 MOXD1 MPC1 MPPE1 MPZL1 MRC2 MRE11 MRM1 MSH2 MST1 MSX1 MT1F MT1G MT1H MT1X MTA3 MTARC1 MTARC2 MTHFD1 MTHFD1L MTHFD2 MTMR11 MTMR6 MVP
MXD3 MXD4 MXRA5 MXRA7 MYB MYC MYL4 MYL7 MYL9 MYOF MYRF NAALAD2 NAV1 NBPF15 NBPF3 NCALD NCAM1 NCAPG2 NCOA6 NDC1 NDNF NDRG1 NDRG2 NDUFAF4 NDUFAF7
NECAB2 NEFM NEXN NFE2L3 NHERF1 NIBAN1 NIN NKAIN1 NKAIN4 NKD1 NLGN4X NLN NLRP2 NME5 NMRK2 NMU NNAT NNMT NNT NOC3L NOCT NOL11 NOTCH2NLA NPM3 NPY
NR2C2AP NRIP1 NRROS NTHL1 NTS NUCB2 NUCLEOLIN NUFIP1 NUP35 OAF OCLN ODAD3 ODF2 OLFM1 OLR1 ORAI3 ORC1 ORC2 OSBPL2 P3H1 P4HA2 PACSIN1 PAK1 PAK1IP1 PAK5
PALD1 PALLD PALM PAMR1 PAPPA PAQR8 PARVA PAX6 PAXIP1 PBK PCBP4 PCDH1 PCDH19 PCDH7 PCOLCE PCSK5 PCSK9 PCYT1B PDCD2 PDCD2L PDCD4 PDE6G PDGFC PDGFRB PDK3
PDLIM3 PDLIM7 PDZD4 PGAP4 PGK1 PHC1 PHC2 PHF21B PIAS2 PID1 PIGH PIGL PIK3CB PIK3CD PIK3R1 PIM2 PINX1 PITPNC1 PITX1 PITX2 PKIA PKIG PKP4 PLA2G15 PLA2G3
PLAAT3 PLAT PLBD1 PLCB3 PLCE1 PLD3 PLEK2 PLK2 PLP2 PLPP2 PLPP3 PLS1 PLTP PLVAP PLXNB2 PLXND1 PMAIP1 PMEL PMM1 PMP22 PNKD POFUT2 POLR1B POLR1G POLR3GL
POMZP3 PON2 POU5F1 PPAT PPDPF PPIC PPM1B PPM1M PPP1R18 PPP1R3C PPP2R1B PPP2R3A PPP3CC PRAF2 PRICKLE2 PRIM1 PRKCB PRKCI PRKCQ PRKD1 PRKX PRKY PRMT2IP PRMT3 PRNP
PROCA1 PRODH PRPH PRRG2 PRRT2 PRSS23 PRSS35 PRSS8 PRXL2A PSIP1 PSTK PSTPIP2 PTGR3 PTN PTP4A2 PTPN2 PTPN6 PTPRM PUS1 PUS7 PXDC1 PYCR2 PYROXD2 RAB26 RAB27A
RAB31 RAB32 RAB37 RAB3C RABGAP1L RAD51 RAI1 RANBP3 RAP1GAP2 RARA RARRES2 RASAL1 RASD1 RASIP1 RASL11B RBP1 RBP7 RBPMS2 RCAN1 RCC1L RCOR3 REC8 RECK REEP4 RFTN1
RGL1 RGL3 RGMA RGS17 RGS3 RGS4 RGS5 RHOBTB1 RHOBTB3 RHOC RHOU RIMKLA RIN2 RIPPLY3 RMND5B RNASE4 RNF125 RNF138 RNF144B RNF182 RNPS1 RPL13 RPL36 RPL8 RPS11
RPS15 RPS6KA4 RPS6KL1 RRAGB RRAGD RRAS RRAS2 RRP9 RRS1 RSPH3 RSPH9 RTN4IP1 S100A10 S100A4 S100A6 S1PR1 SALL3 SALL4 SARM1 SBSPON SCAMP5 SCARA3 SCARF2 SCGB3A2 SCNN1A
SDC2 SDC4 SDSL SEC22C SELENBP1 SELENOP SEMA4A SEMA4D SEPHS1 SEPTIN7 SERINC1 SERPINB6 SERPINF1 SETD6 SFMBT1 SFRP1 SFTPD SH2B3 SH2D2A SH3GL2 SIAE SIL1 SIPA1L2 SIRT1 SLAIN1
SLC12A7 SLC13A5 SLC16A3 SLC17A9 SLC1A1 SLC22A17 SLC22A5 SLC29A1 SLC29A4 SLC2A1 SLC33A2 SLC35B3 SLC35G1 SLC39A4 SLC4A11 SLC4A2 SLC4A8 SLC66A2 SLC68A1 SLC6A15 SLC7A3 SLC7A7 SLIT2 SLPI SMAD3
SMAD6 SMAP2 SMARCA2 SMARCD3 SMPDL3A SMYD2 SNCA SNRPN SNTB1 SNURF SNX5 SOBP SOD3 SORBS1 SORL1 SOX10 SPACA9 SPARC SPOCK1 SPON2 SPRY1 SPRYD7 SPSB1 SPSB4 SPTBN2
SRC SRGAP3 SRPX SRY SSBP4 SSX4 ST3GAL5 ST7 STAT2 STK38 STMN2 STRA6 STRBP STX18 STXBP6 SUCO SULF1 SULF2 SULT1A1 SULT1A2 SYNE1 SYNGR1 SYT11 SYT12 SYT13
SYT17 TAB2 TAC3 TACC1 TAF4B TAGLN2 TAGLN3 TAP1 TARS1 TBC1D20 TCEAL7 TCEAL9 TCF7L1 TCIRG1 TCL1A TCTN1 TDP2 TEAD4 TEK TENT5A TENT5B TERF1 TERF2IP TESC TET1
TEX2 TFPI TGFB1I1 TGFBI TGM1 TGM2 THBS3 THEMIS2 TICAM1 TICRR TIMP1 TIMP3 TIPARP TIRAP TLCD3B TLN2 TMBIM1 TMEM117 TMEM121B TMEM125 TMEM131L TMEM141 TMEM145 TMEM14A TMEM151A
TMEM158 TMEM169 TMEM175 TMEM177 TMEM263 TMEM45A TMEM52 TMEM59L TMEM63A TMEM86B TMEM88 TMEM8B TMEM98 TMPRSS2 TNC TNFRSF19 TNFRSF6B TNFRSF8 TNNI3 TNPO3 TNS3 TP53I3 TP53INP1 TPBG TPD52L1
TPK1 TPM2 TPST1 TRADD TRIM22 TRIOBP TSC22D1 TSC22D3 TSHZ1 TSHZ3 TSPAN10 TSPAN33 TSPAN5 TSPO TSPOAP1 TTC23 TTC3 TTC39C TTLL12 TTR TUBA4A TYMP TYSND1 UBA7 UBE2J1
UBE3B UGP2 UGT2B11 UGT3A2 UNC5D UNG UPK1A USO1 USP28 USP32 USP9X UTF1 UTP18 UTP20 VAMP5 VASH1 VASN VCAM1 VCF2 VENTX VGLL1 VIM VPS13A VPS28 VSNL1
VTCN1 VWA5A WASHC3 WDHD1 WDR13 WDR36 WDR4 WDR72 WDR86 WFDC2 WFIKKN1 WIPF1 WLS WNT1 WNT3A WNT5A XPA XPOT YBX2 YIPF2 YIPF5 YPEL5 ZBTB22 ZBTB3 ZC2HC1A
ZCCHC12 ZCCHC24 ZDHHC19 ZDHHC23 ZFP42 ZIC2 ZIC3 ZIC4 ZIC5 ZMAT4 ZMIZ1 ZNF114 ZNF226 ZNF267 ZNF296 ZNF398 ZNF428 ZNF432 ZNF503 ZNF521 ZNF587 ZNF649 ZSCAN10

Study: PMID:16293578
Link: http://genesigdb.org/genesigdb/signaturedetail.jsp?signatureId=16293578-SuppTable2
